normal pressure hydrocephalus 1
Rattus norvegicus, Alliance of Genome Resources disease annotations

A normal pressure hydrocephalus that has material basis in heterozygous mutation in the CFAP43 gene on chromosome 10q25.

Identifier: DOID:0070687
Synonyms: HYDNP1
Parent terms: is a autosomal dominant disease; is a normal pressure hydrocephalus
Evidence codes: IEA electronic annotation

Associated genes (1):
- Cfap43 (cilia and flagella associated protein 43): implicated via orthology, IEA based on CFAP43 (Hsa)
